Relations of Homo sapiens PABIR1 in curated interaction databases, through Pathway Commons

PABIR1 interacts with APP (BioGRID) [PMID 21832049]; DDA1 (BioGRID) [PMID 37689310]; FHL3 (IntAct/BioGRID) [PMID 26186194, 28514442, 33961781]; HNF4A (BIND) [PMID 14988562]; ISCA2 (BioGRID) [PMID 33961781]; KIF11 (IntAct/BioGRID) [PMID 26496610]; KLHL15 (IntAct/BioGRID) [PMID 26186194, 28514442, 33961781]; PABIR2 (IntAct/BioGRID) [PMID 26186194, 28514442, 33961781]; PKM (IntAct) [PMID 24606918]; POLR3GL (BioGRID) [PMID 33961781]; PPP2CA (IntAct/BioGRID) [PMID 27880917, 33961781]; PPP2CB (IntAct/BioGRID) [PMID 27880917, 33961781]; PPP2R1A (IntAct/BioGRID) [PMID 26186194, 26496610, 28330616, 28514442, 33961781]; PPP2R1B (BioGRID) [PMID 33961781]; PPP2R2A (IntAct/BioGRID) [PMID 26186194, 26496610, 28330616, 33961781]; PPP2R2B (IntAct/BioGRID) [PMID 19156129, 28330616, 33961781]; PPP2R2C (IntAct/BioGRID) [PMID 26186194, 28514442, 33961781]; PPP2R2D (IntAct/BioGRID) [PMID 26186194, 28514442, 33961781]; PPP3CA (IntAct/BioGRID) [PMID 26186194, 28514442, 33961781]; PPP3R1 (IntAct/BioGRID) [PMID 26186194, 28514442, 33961781]; RCAN1 (IntAct/BioGRID) [PMID 26186194, 28514442, 33961781]; SFN (IntAct/BioGRID) [PMID 36931259]; TERF2IP (IntAct/BioGRID) [PMID 21044950]; XPO1 (BioGRID) [PMID 26673895]; YWHAB (IntAct/BioGRID) [PMID 36931259].
PABIR1 interacts with YWHAE (IntAct/BioGRID) [PMID 36931259]; YWHAG (IntAct/BioGRID) [PMID 36931259]; YWHAH (IntAct/BioGRID) [PMID 28514442, 33961781, 36931259]; YWHAQ (IntAct/BioGRID) [PMID 36931259]; YWHAZ (IntAct/BioGRID) [PMID 36931259].